Organism: Homo sapiens
Source: Harmonizome dataset WikiPathways Pathways 2024
Set type: pathway
Association: protein-pathway associations from curated pathways
Measurement: association by literature curation

Genes (24):
ALDH4A1 ARG1 ASL ASS1 CPS1 FH GLS2 GLUD1 GOT1 GOT2 GPT LDHB MDH1 MDH2 NAGS NOS1 NOS2 NOS3 OAT OTC PYCR1 SLC25A12 SLC25A13 SLC25A15

Set: Urea cycle and associated pathways
Link: https://www.wikipathways.org/pathways/WP4595.html
